# negative regulation of intrinsic apoptotic signaling pathway in response to hydrogen peroxide

Organism: Mus musculus
Source: Gene Ontology annotations
Aspect: biological process
Evidence codes: IEA electronic annotation; IGI genetic interaction; IMP mutant phenotype; ISO sequence orthology; ISS sequence or structural similarity

Any process that stops, prevents or reduces the frequency, rate or extent of intrinsic apoptotic signaling pathway in response to hydrogen peroxide.

Genes annotated directly (6):
- Hsph1 (heat shock 105kDa/110kDa protein 1): acts upstream of or within, IMP PMID:18681888
- Trap1 (TNF receptor-associated protein 1): involved in, ISS; ISO
- Ca3 (carbonic anhydrase 3): involved in, ISO; IEA
- Rack1 (receptor for activated C kinase 1): involved in, IGI with UniProtKB:Q99497 (occurs in cerebral cortex neuron) PMID:24947010; IEA; ISO
- Pink1 (PTEN induced putative kinase 1): involved in, ISO; IEA
- Park7 (Parkinson disease (autosomal recessive, early onset) 7): involved in, IMP (occurs in cerebral cortex neuron) PMID:24947010; IEA; ISO

Further genes annotated to more specific terms (1):
- Akt1 (Akt serine/threonine kinase 1)

Identifier: GO:1903751
Synonyms: down regulation of hydrogen peroxide-induced intrinsic apoptotic signaling pathway; down regulation of intrinsic apoptotic signaling pathway in response to H2O2; down regulation of intrinsic apoptotic signaling pathway in response to hydrogen peroxide; down-regulation of hydrogen peroxide-induced intrinsic apoptotic signaling pathway; down-regulation of intrinsic apoptotic signaling pathway in response to H2O2; down-regulation of intrinsic apoptotic signaling pathway in response to hydrogen peroxide
Parent terms: is a negative regulation of hydrogen peroxide-mediated programmed cell death; is a negative regulation of oxidative stress-induced intrinsic apoptotic signaling pathway; is a regulation of intrinsic apoptotic signaling pathway in response to hydrogen peroxide
Regulates: negatively regulates intrinsic apoptotic signaling pathway in response to hydrogen peroxide
Child terms with annotated genes: negative regulation of hydrogen peroxide-induced neuron intrinsic apoptotic signaling pathway (3)
